TG(20:2n6/22:0/22:6(4Z,7Z,10Z,13Z,16Z,19Z))
Homo sapiens, Harmonizome dataset HMDB Metabolites of Enzymes

Link: http://www.hmdb.ca/metabolites/HMDB53340
Set type: metabolite
Association: protein-metabolite associations by manual literature curation
Measurement: association by literature curation

Genes (34):
APOB, APOC3, MOGAT1, P4HB, DGAT1, CPT1A, LIPC, LPL, APOA1, CES1, LIPG, CEL, LIPA, MTTP, DGAT2, PNPLA4, PLB1, CPT2, APOA4, MOGAT3, PNLIPRP2, CETP, CD36, MOGAT2, APOE,
LIPF, APOA5, LIPE, MGLL, PNPLA3, SLC27A1, PNLIP, PNLIPRP1, CPT1B
